Organism: Mus musculus (genes given as human orthologs)
Source: Harmonizome dataset MPO Gene-Phenotype Associations
Set type: phenotype
Association: gene-phenotype associations from phenotyping studies of knockout mice
Measurement: association by various assays depending on phenotype

Genes (69):
PTGES, C3AR1, LBP, FCER1G, VAMP8, LILRB4, TICAM1, ORAI1, FYN, PTGDR, PTGDR2, IL4R, LTC4S, PTAFR, RHOH, GNA11, KIT, IL25, LTB4R2, PTPRC, FCGR2A, ALOX5AP, FCGR2B, CISH, TRPM4,
CYSLTR1, IGHG1, SUV39H1, PIP5K1B, MME, LPAR2, PTGES2, CPA3, MILR1, ALOX5, STXBP2, PLA2G4A, TNFRSF1A, FCER1A, VIPR2, CCR2, DUSP10, TNFRSF4, CCRL2, HPGDS, FCGR1A, LTB4R, PPIA, SERPINB4, DUSP1,
CCR6, ECM1, LTA4H, TBXA2R, IL13, CD28, CYSLTR2, FCER2, CD300LF, PTGER3, STIM1, CD81, PTGDS, PLA2G3, ADORA2B, RGS3, RGS13, MS4A2, GAB2

Gene list: abnormal type i hypersensitivity reaction
anomaly in a reaction manifested by localized or generalized reaction that occurs immediately (minutes) after exposure to an antigen to which the person/animal was previously sensitized; it is IgE-mediated, and mast cell activation and degranulation are hallmarks (Mammalian Phenotype Ontology, MP_0002531)
Link: http://www.informatics.jax.org/searches/Phat.cgi?id=MP:0002531
